Organism: Homo sapiens
Source: Enrichr library Rare Diseases AutoRIF ARCHS4 Predictions
Set type: genes associated with a disease
Resource: https://amp.pharm.mssm.edu/geneshot/

Genes (200):
A1CF A2M AADAC ABCB11 ABCB4 ABCG5 ABCG8 ACOT12 ACOX2 ACSM2A ACSM2B ACSM5 ADH1A ADH1B ADH1C ADH4 ADH6 AFM AGT AGXT AGXT2 AKR1C4 ALB ALDH4A1 AMBP
AMDHD1 ANG ANGPTL3 AOX1 APCS APOA5 APOC1 APOC2 APOC3 APOC4-APOC2 APOF APOH ARG1 ASGR1 ASGR2 ASL BAAT BHMT2 C1R C1RL C1S C2 C3 C3P1 C4A
C4B C4BPA C5 C6 C8A C8B C9 CERS2 CES1 CFB CFH CFHR1 CFHR2 CFHR3 CFHR4 CFHR5 CFI CP CPB2 CYP2A6 CYP2C8 CYP2C9 CYP2D6 CYP2E1 CYP4A11
CYP4A22 CYP4F2 CYP8B1 DPYS EHHADH EPHX1 F11 F12 F13B F2 F5 F7 F9 FCN2 FGA FGB FGG FGL1 FMO3 FMO5 FTCD FURIN G6PC1 GBP7 GCKR
GJB1 GLYAT GLYCTK GNMT GYS2 H6PD HAO1 HAO2 HGD HGFAC HP HPD HPN HPR HPX HRG HSD17B6 INHBC ITIH1 ITIH2 ITIH3 ITIH4 KNG1 LPA LRG1
LRP5 MASP2 MAT1A MBL2 MGAT4B MOGS MST1 MST1P2 MTND4P20 NR1H4 NR1I2 NUCB1 OAF ORM1 ORM2 OSGIN1 OTC P4HB PAH PC PCK1 PCK2 PCYT2 PGLYRP2 PLG
PLGLB2 PON1 POR PROC PRODH2 PROS1 RBP5 RP11-35N6.6 RP4-608O15.3 RP5-966M1.6 RRBP1 SAA4 SDF4 SDS SEC16B SERPINA1 SERPINA11 SERPINA3 SERPINA4 SERPINA7 SERPINC1 SERPIND1 SERPINF2 SERPING1 SHMT1
SLC10A1 SLC22A1 SLC22A7 SLC25A47 SLC27A2 SLC2A2 SLC38A3 SLC39A14 SLCO1B1 TAT TDO2 TF TFR2 TMBIM1 TMEM63B TMPRSS6 UGT1A1 UGT1A3 UGT1A4 UGT1A9 UGT2B10 UGT2B4 UGT2B7 UROC1 VTN

Gene set: Thrombotic thrombocytopenic purpura congenital
